familial hyperinsulinemic hypoglycemia 1
Danio rerio, Alliance of Genome Resources disease annotations

A hyperinsulinemic hypoglycemia characterized by autosomal recessive inheritance of hyperinsulinemic hypoglycemia that is resistant to diazoxide treatment that has material basis in mutation in the ABCC8 gene on chromosome 11p15.

Identifier: DOID:0070219
Synonyms: CONGENITAL ISOLATED HYPERINSULINISM; HHF1; HYPERINSULINEMIC HYPOGLYCEMIA DUE TO FOCAL ADENOMATOUS HYPERPLASIA; HYPERINSULINISM, CONGENITAL; HYPERINSULINISM, FAMILIAL, WITH PANCREATIC NESIDIOBLASTOSIS
Parent terms: is a autosomal dominant disease; is a autosomal recessive disease; is a hyperinsulinemic hypoglycemia
Evidence codes: IEA electronic annotation

Associated genes (2):
- abcc8b (ATP binding cassette subfamily C member 8b): implicated via orthology, IEA based on ABCC8 (Hsa), Abcc8 (Mmu)
- abcc8 (ATP binding cassette subfamily C member 8): implicated via orthology, IEA based on ABCC8 (Hsa), Abcc8 (Mmu)
